microRNA set: mir-1285
Organism: Homo sapiens
Source: miEAA, miRBase Family precursor

microRNAs (2):
hsa-mir-1285-1, hsa-mir-1285-2
